Organism: Drosophila melanogaster
Source: Alliance of Genome Resources disease annotations
Evidence codes: IEA electronic annotation

Associated genes (1):
- CG5550 (uncharacterized protein): implicated via orthology, IEA based on mfap4.2 (Dre)

Disease: Smith-Magenis syndrome
A chromosomal deletion syndrome that is characterized by mild-to-moderate infantile hypotonia, minor skeletal anomalies, prepubertal short stature, brachydactyly, ophthalmologic and otolaryngologic abnormalities, peripheral neuropathy, developmental delay, cognitive impairment, and behavioral abnormalities that has material basis in a 3.7-Mb interstitial deletion in chromosome 17p11.2 or sometimes by mutations in the RAI1 gene in the same region.
Identifier: DOID:0060768
Synonyms: 17p11.2 microdeletion syndrome; 17p11.2 Monosomy; Chromosome 17p11.2 Deletion Syndrome; SMCR; Smith-Magenis syndrome chromosome region; SMS
Parent terms: is a chromosomal deletion syndrome; is a Chronobiology Disorders; is a Multiple Abnormalities
